KRT72 (Homo sapiens): relations recorded in MSigDB transcription factor motif sets

KRT72 has its expression controlled by GATA1; GATA3; GTF2A1; GTF2A2; HMGA1; KLF12; LMO2.